# extracellularly glutamate-gated ion channel activity

Organism: Gallus gallus
Source: Gene Ontology annotations
Aspect: molecular function
Evidence codes: ISS sequence or structural similarity

Enables the transmembrane transfer of an ion by a channel that opens when glutamate is bound by the channel complex or one of its constituent parts on the extracellular side of the plasma membrane.

Genes annotated directly (1):
- GRIN2B (glutamate ionotropic receptor NMDA type subunit 2B): enables, ISS

Identifier: GO:0005234
Synonyms: extracellular-glutamate-gated ion channel activity
Parent terms: is a excitatory extracellular ligand-gated monoatomic ion channel activity
